Organism: Homo sapiens
Source: Enrichr library Achilles fitness
Set type: genes whose shRNA knockdown changes the fitness of a cancer cell line more than in other lines
Resource: http://www.broadinstitute.org/achilles

Fitness increased (74):
PRPF38B SMPD3 SLC23A1 HSPA2 GABRR3 OR2T4 POLDIP3 IQGAP2 HPR SKA2 VTI1A HRH2 RABEP1 MAP3K7CL FIP1L1 RABIF RFC1 JAG2 NID1 MAP2 KCNH8 BAZ1A PRICKLE1 GABRA3 DYNLL1
ZNF521 COPB2 OPN1MW RASGEF1C HLA-DQA1 PPP2CA H2AZ1 MAPK14 ZNF714 PLAGL2 ZNF708 GUCY1A2 GAK PPP1R12A AGTR1 SLK S100A7A CCNT2 PTPN11 CFD OPN1MW2 CXCL2 PFN1 RAB11FIP3 CD200R1
HPGDS CYP2R1 KIFC1 GTF2IRD1 IRS2 OPN1LW PEX5 AKT2 CHD2 ADGRG6 NRF1 DYRK1B SLC16A6 SLC15A4 RNF7 GMPR HEY2 PPP4C ENAM MGAT2 GPR143 LUZP4 MXI1 TNK2

Fitness decreased (115):
- ACBD3 (acyl-CoA binding domain containing 3)
- ADAM22 (ADAM metallopeptidase domain 22)
- ADAMTS3 (ADAM metallopeptidase with thrombospondin type 1 motif 3)
- ANXA4 (annexin A4)
- ARF4 (ARF GTPase 4)
- ASNS (asparagine synthetase (glutamine-hydrolyzing))
- ATF4 (activating transcription factor 4)
- BRAF (B-Raf proto-oncogene, serine/threonine kinase)
- BTG2 (BTG anti-proliferation factor 2)
- CABP1 (calcium binding protein 1)
- CASP8AP2 (caspase 8 associated protein 2)
- CCAR2 (cell cycle and apoptosis regulator 2)
- CDH3 (cadherin 3)
- CDO1 (cysteine dioxygenase type 1)
- CELSR1 (cadherin EGF LAG seven-pass G-type receptor 1)
- CLNS1A (chloride nucleotide-sensitive channel 1A)
- CNNM4 (cyclin and CBS domain divalent metal cation transport mediator 4)
- COL5A2 (collagen type V alpha 2 chain)
- COPS5 (COP9 signalosome subunit 5)
- DEGS2 (delta 4-desaturase, sphingolipid 2)
- DLST (dihydrolipoamide S-succinyltransferase)
- EGLN1 (egl-9 family hypoxia inducible factor 1)
- EIF4E (eukaryotic translation initiation factor 4E)
- EXOSC1 (exosome component 1)
- FGD5 (FYVE, RhoGEF and PH domain containing 5)
- FH (fumarate hydratase)
- GALNTL5 (polypeptide N-acetylgalactosaminyltransferase like 5)
- GLYR1 (glyoxylate reductase 1 homolog)
- GPR174 (G protein-coupled receptor 174)
- GPS1 (G protein pathway suppressor 1)
- GTF2H2 (general transcription factor IIH subunit 2)
- GTF2H2B (general transcription factor IIH subunit 2B (pseudogene))
- GTF2H2C (GTF2H2 family member C)
- GTF2H2C_2 (GTF2H2 family member C, copy 2)
- HLA-A (major histocompatibility complex, class I, A)
- HLA-B (major histocompatibility complex, class I, B)
- HLA-G (major histocompatibility complex, class I, G)
- HLA-H (major histocompatibility complex, class I, H (pseudogene))
- HLA-J (major histocompatibility complex, class I, J (pseudogene))
- HNF4G (hepatocyte nuclear factor 4 gamma)
- IGF2R (insulin like growth factor 2 receptor)
- IRF6 (interferon regulatory factor 6)
- ISCU (iron-sulfur cluster assembly enzyme)
- ITGA2B (integrin subunit alpha 2b)
- KCNA6 (potassium voltage-gated channel subfamily A member 6)
- KLK1 (kallikrein 1)
- KLRC3 (killer cell lectin like receptor C3)
- KRT13 (keratin 13)
- KRT28 (keratin 28)
- LOC442028 (uncharacterized LOC442028)
- LY75 (lymphocyte antigen 75)
- MAN2B2 (mannosidase alpha class 2B member 2)
- MAPK1 (mitogen-activated protein kinase 1)
- MED1 (mediator complex subunit 1)
- MED19 (mediator complex subunit 19)
- MLEC (malectin)
- MLKL (mixed lineage kinase domain like pseudokinase)
- MMP26 (matrix metallopeptidase 26)
- MRGPRF (MAS related GPR family member F)
- MRPL38 (mitochondrial ribosomal protein L38)
- MTHFD1L (methylenetetrahydrofolate dehydrogenase (NADP+ dependent) 1 like)
- NIN (ninein)
- NLRP3 (NLR family pyrin domain containing 3)
- NUDT7 (nudix hydrolase 7)
- NUP214 (nucleoporin 214)
- NUP54 (nucleoporin 54)
- OAZ1 (ornithine decarboxylase antizyme 1)
- OR51F2 (olfactory receptor family 51 subfamily F member 2)
- PA2G4 (proliferation-associated 2G4)
- PARP10 (poly(ADP-ribose) polymerase family member 10)
- PDE6B (phosphodiesterase 6B)
- PDS5B (PDS5 cohesin associated factor B)
- PEBP1 (phosphatidylethanolamine binding protein 1)
- PKD2L2 (polycystin 2 like 2, transient receptor potential cation channel)
- PLCZ1 (phospholipase C zeta 1)
- POLE (DNA polymerase epsilon, catalytic subunit)
- POM121C (POM121 transmembrane nucleoporin C)
- PPP6C (protein phosphatase 6 catalytic subunit)
- PSMC2 (proteasome 26S subunit, ATPase 2)
- PSMC4 (proteasome 26S subunit, ATPase 4)
- PTENP1 (phosphatase and tensin homolog pseudogene 1)
- RABL2A (RAB, member of RAS oncogene family like 2A)
- RABL2B (RAB, member of RAS oncogene family like 2B)
- RAD17 (RAD17 checkpoint clamp loader component)
- RASD2 (RASD family member 2)
- RBM10 (RNA binding motif protein 10)
- RBM8A (RNA binding motif protein 8A)
- RGL4 (ral guanine nucleotide dissociation stimulator like 4)
- RNF168 (ring finger protein 168)
- RPS25 (ribosomal protein S25)
- SEC13 (SEC13 homolog, nuclear pore and COPII component)
- SIX6 (SIX homeobox 6)
- SLC13A1 (solute carrier family 13 member 1)
- SLC25A27 (solute carrier family 25 member 27)
- SLC5A3 (solute carrier family 5 member 3)
- SLIT2 (slit guidance ligand 2)
- SNRPB (small nuclear ribonucleoprotein polypeptides B and B1)
- SNRPF (small nuclear ribonucleoprotein polypeptide F)
- SOX10 (SRY-box transcription factor 10)
- SRSF2 (serine and arginine rich splicing factor 2)
- ST13 (ST13 Hsp70 interacting protein)
- ST13P4 (ST13, Hsp70 interacting protein pseudogene 4)
- SUMO2 (small ubiquitin like modifier 2)
- TCF20 (transcription factor 20)
- TCN2 (transcobalamin 2)
- TLE1 (TLE family member 1, transcriptional corepressor)
- TNFRSF19 (TNF receptor superfamily member 19)
- TRPS1 (transcriptional repressor GATA binding 1)
- TSC22D4 (TSC22 domain family member 4)
- USP37 (ubiquitin specific peptidase 37)
- USP40 (ubiquitin specific peptidase 40)
- UTP4 (UTP4 small subunit processome component)
- WDR11 (WD repeat domain 11)
- WDR18 (WD repeat domain 18)
- YME1L1 (YME1 like 1 ATPase)

Gene set: LN464-central nervous system
